GO term: U12-type precatalytic spliceosome
Species: Homo sapiens
Database: Gene Ontology annotations
Description: A spliceosomal complex that is formed by the recruitment of the preassembled U4atac/U6atac.U5 tri-snRNP to the U12-type prespliceosome. Although all 5 snRNPs are present, the precatalytic spliceosome is catalytically inactive. The precatalytic spliceosome includes many proteins in addition to those found in the U11, U12 and U4atac/U6atac.U5 snRNPs.
Identifier: GO:0071016
Synonyms: minor precatalytic spliceosome
Parent terms: is a U12-type spliceosomal complex; is a precatalytic spliceosome
Aspect: cellular component
Evidence codes: IPI physical interaction

Genes annotated directly (35):
- TXNL4B (thioredoxin like 4B): part of, IPI PMID:38484052
- SNRNP35 (small nuclear ribonucleoprotein U11/U12 subunit 35): part of, IPI PMID:38484052
- SNRPE (small nuclear ribonucleoprotein polypeptide E): part of, IPI PMID:38484052
- EFTUD2 (elongation factor Tu GTP binding domain containing 2): part of, IPI PMID:38484052
- SNRPG (small nuclear ribonucleoprotein polypeptide G): part of, IPI PMID:38484052
- SNRNP40 (small nuclear ribonucleoprotein U5 subunit 40): part of, IPI PMID:38484052
- SF3B3 (splicing factor 3b subunit 3): part of, IPI PMID:38484052
- SF3B1 (splicing factor 3b subunit 1): part of, IPI PMID:38484052
- PRPF4 (pre-mRNA splicing tri-snRNP complex factor PRPF4): part of, IPI PMID:38484052
- SF3B6 (splicing factor 3b subunit 6): part of, IPI PMID:38484052
- PRPF3 (pre-mRNA processing factor 3): part of, IPI PMID:38484052
- DDX23 (DEAD-box helicase 23): part of, IPI PMID:38484052
- SNRPD1 (small nuclear ribonucleoprotein D1 polypeptide): part of, IPI PMID:38484052
- PRPF31 (pre-mRNA processing factor 31): part of, IPI PMID:38484052
- PRPF8 (pre-mRNA processing factor 8): part of, IPI PMID:38484052
- USP39 (ubiquitin specific peptidase 39): part of, IPI PMID:38484052
- PRP4K (pre-mRNA processing factor kinase PRP4K): part of, IPI PMID:38484052
- SNRNP200 (small nuclear ribonucleoprotein U5 subunit 200): part of, IPI PMID:38484052
- SF3B2 (splicing factor 3b subunit 2): part of, IPI PMID:38484052
- SF3B5 (splicing factor 3b subunit 5): part of, IPI PMID:38484052
- SNU13 (small nuclear ribonucleoprotein 13): part of, IPI PMID:38484052
- SNRNP25 (small nuclear ribonucleoprotein U11/U12 subunit 25): part of, IPI PMID:38484052
- SCNM1 (sodium channel modifier 1): part of, IPI PMID:38484052
- PHF5A (PHD finger protein 5A): part of, IPI PMID:38484052
- PDCD7 (programmed cell death 7): part of, IPI PMID:38484052
- SNRPD2 (small nuclear ribonucleoprotein D2 polypeptide): part of, IPI PMID:38484052
- SF3B4 (splicing factor 3b subunit 4): part of, IPI PMID:38484052
- SNRPD3 (small nuclear ribonucleoprotein D3 polypeptide): part of, IPI PMID:38484052
- SNRPF (small nuclear ribonucleoprotein polypeptide F): part of, IPI PMID:38484052
- SNRNP48 (small nuclear ribonucleoprotein U11/U12 subunit 48): part of, IPI PMID:38484052
- SART1 (spliceosome associated factor 1, recruiter of U4/U6.U5 tri-snRNP): part of, IPI PMID:38484052
- ZMAT5 (zinc finger matrin-type 5): part of, IPI PMID:38484052
- PRPF6 (pre-mRNA processing factor 6): part of, IPI PMID:38484052
- SNRPB (small nuclear ribonucleoprotein polypeptides B and B1): part of, IPI PMID:38484052
- CENATAC (centrosomal AT-AC splicing factor): part of, IPI PMID:38484052
